Organism: Homo sapiens
Source: Harmonizome dataset DisGeNET Gene-Disease Associations
Set type: disease
Association: gene-disease associations curated from genetic association studies
Measurement: genetic association by data aggregation from genome-wide association and other genetic association studies

Genes (17):
- ADIPOQ (adiponectin, C1Q and collagen domain containing)
- ALB (albumin)
- APLN (apelin)
- CRP (C-reactive protein)
- CYP2D6 (cytochrome P450 family 2 subfamily D member 6 (gene/pseudogene))
- DPP4 (dipeptidyl peptidase 4)
- EDN1 (endothelin 1)
- GGTLC1 (gamma-glutamyltransferase light chain 1)
- GRK5 (G protein-coupled receptor kinase 5)
- IFNG (interferon gamma)
- LOC102724197 (inactive glutathione hydrolase 2)
- MGAM (maltase-glucoamylase)
- NTM (neurotrimin)
- REN (renin)
- SI (sucrase-isomaltase)
- SLC5A2 (solute carrier family 5 member 2)
- STS (steroid sulfatase)

Set: Atrial Fibrillation New Onset
Link: https://www.disgenet.org/browser/0/1/0/C0741281
